# CLPTM1L

Organism: Homo sapiens
Source: Harmonizome dataset Pathway Commons Protein-Protein Interactions
Set type: interacting protein
Association: protein-protein associations from low-throughput or high-throughput protein-protein interaction data
Measurement: association by data aggregation

CLPTM1-like.  (NCBI Entrez Gene Database, 81037)

Genes (51):
ABCC1, ACSL3, ANKHD1, ATG14, BECN1, CCDC47, CDIPT, CLPTM1, CNNM3, DDOST, FARSA, FASTKD5, GK, GLMN, GOLT1B, HM13, IRAK1, LPGAT1, LTN1, MBOAT7, MRPL47, NPC1, NRBF2, NRF1, PIGN,
PIK3C3, PIK3R4, RUBCN, SCAMP3, SEC61A1, SEL1L, SGPL1, SLC39A14, SPNS1, SPTAN1, STING1, STT3A, STT3B, SURF4, TBK1, TM9SF2, TM9SF3, TMCO1, TMEM259, UBC, UNC93B1, UQCRQ, USP11, UVRAG, YIPF3,
YIPF5

Link: http://www.ncbi.nlm.nih.gov/gene/81037
